Relations of Homo sapiens MIR17HG in MSigDB transcription factor motif sets, through Pathway Commons

MIR17HG has its expression controlled by EGR1; EGR2; EGR3; ETS2; FOXO4; GTF3A; HMGA1; JUN; LEF1; MAZ; MYOD1; PAX4; POU2F1; POU3F2; REL; RELA; RUNX1; SP1; SP3; SPZ1; STAT1; STAT5A; STAT5B.